Organism: Homo sapiens
Source: CellMarker 2.0
Tissue: Colon
Condition: Colon Cancer

Marker genes (1):
- SBSN (suprabasin): experiment (PMID 25283635)

Cell type: Tumor endothelial cell, Colon, Colon Cancer
Cell Ontology: CL:0000115
Papers: Suprabasin as a novel tumor endothelial cell marker. Cancer science 2014 (PMID 25283635)
